# D-glucose binding

Organism: Candidozyma auris
Source: Gene Ontology annotations
Aspect: molecular function
Evidence codes: IEA electronic annotation

Binding to D-enantiomers of glucose.

Genes annotated directly (3):
- B9J08_005226: enables, IEA
- B9J08_003836: enables, IEA
- B9J08_002566: enables, IEA

Identifier: GO:0005536
Parent terms: is a monosaccharide binding
